Organism: Rattus norvegicus
Source: Gene Ontology annotations
Aspect: biological process
Evidence codes: IEA electronic annotation; ISO sequence orthology; ISS sequence or structural similarity

Genes annotated directly (7):
- Dmrt2 (doublesex and mab-3 related transcription factor 2): acts upstream of or within, ISO
- Pax3 (paired box 3): acts upstream of or within, ISO
- Cdx1 (caudal type homeo box 1): involved in, ISS; ISO
- Cdx2 (caudal type homeo box 2): involved in, IEA; ISO
- Notch1 (notch receptor 1): acts upstream of or within, ISO
- Dll1 (delta like canonical Notch ligand 1): involved in, ISS; ISO
- Lfng (LFNG O-fucosylpeptide 3-beta-N-acetylglucosaminyltransferase): acts upstream of or within, ISO | involved in, ISO

GO term: regulation of somitogenesis
Any process that modulates the frequency, rate or extent of somitogenesis.
Identifier: GO:0014807
Parent terms: is a regulation of anatomical structure morphogenesis; is a regulation of multicellular organismal process
Regulates: regulates somitogenesis
